Organism: Homo sapiens
Source: Harmonizome dataset PFOCR Pathway Figure Associations 2023
Set type: pathway

Genes (8):
PGM1, RPE, PGK2, PGK1, C3, PGM2, GIP, PGP

Set: PMC2832236__F5
BS and M chloroplast distribution of proteins involved in primary carbon metabolism (Pathway Figure Optical Character Recognition, )
Study: PMC2832236
Link: https://pfocr.wikipathways.org/figures/PMC2832236__F5.html
